GO term: transmembrane transporter complex
Species: Drosophila melanogaster
Database: Gene Ontology annotations
Description: A transmembrane protein complex which enables the transfer of a substance from one side of a membrane to the other.
Identifier: GO:1902495
Parent terms: is a membrane protein complex; is a transporter complex
Child terms with annotated genes: monoatomic ion channel complex (133); respiratory chain complex I (53); respiratory chain complex III (14); respiratory chain complex IV (22); ATPase dependent transmembrane transport complex (52); mitochondrial pyruvate carrier complex (3)
Aspect: cellular component
Evidence codes: IBA biological aspect of ancestor; IDA direct assay; IPI physical interaction

Genes annotated directly (4):
- pHCl-2 (pH-sensitive chloride channel 2): part of, IDA PMID:27358471
- ClC-b (Chloride channel-b): part of, IPI with CG14969 PMID:39143098
- CG14969 (uncharacterized protein): part of, IPI with ClC-b PMID:39143098
- pain (painless): part of, IBA

Further genes annotated to more specific terms (275):
Or45a, mt:ND5, COX7CL, para, Trpml, ND-AGGG, NP15.6, ATPsynO, Or42a, HisCl1, GluRIIA, COX7C, ND-B16.6, VhaAC39-1, ND-51, nAChRalpha5, GluRIB, MCU, ATPsynbetaL, Or65b, COX6AL2, COX6AL, Shaw, CG11815, Or1a,
Mid1, clumsy, ND-B15, nan, CG5250, ATP6AP2, Or49a, Vha36-3, VhaAC45, snu, COX7B, Vha14-2, Or85b, nAChRbeta2, Sh, na, COX7AL2, Or74a, Nmdar1, Or92a, Vha26, mt:ND2, Vha100-5, Vha16-2, ND-75,
ND-B17, Or42b, ND-B14.5A, Shab, Vha68-2, ND-MLRQ, Vha68-3, UQCR-C1, Or85c, CG15458, cype, Or65c, stol, ND-ACP, nompC, knon, nAChRalpha2, Mdr50, sun, UQCR-Q, CG40472, ND-15, Ca-alpha1T, nrv1, NdufA3,
nAChRalpha3, KCNQ, CG9399, COX6B, Ih, ND-30, CG9396, CG15459, Atpalpha, mt:ATPase6, ox, UQCR-6.4, COX8, VhaAC45RP, VhaM9.7-c, mt:ND6, UQCR-C2, GluRIA, nrv3, CG1824, eag, CG12464, ATPsynCF6L, ND-MNLL, ND-51L2,
Trpgamma, nrv2, ND-MWFE, Neb-cGP, Orco, Or22c, Vha13, ND-SGDH, ND-B22, Stim, Vha36-1, ND-20L, Vha100-2, MICU1, Cyt-c1, mt:ND3, Or83c, VhaM9.7-d, ATPsynGL, mt:ND4L, nAChRbeta3, iav, nAChRalpha4, Or69a, ATPsynepsilonL,
nAChRalpha7, Or94a, ND-B17.2, COX5BL, Vha16-4, Vha55, Vha44, CG11269, ND-24, Vha100-3, cac, ppk26, unc79, CG42260, UQCR-14, nAChRalpha1, CG10226, ATPsynB, stj, ATPsynE, KaiR1D, ppk19, VhaSFD, NaCP60E, Ca-beta,
ND-B14.5B, VhaAC39-2, Ca-alpha1D, COX5B, GluRIIE, COX6CL, Mdr65, UQCR-11L, ATPsynD, Or83a, ND-B12, ND-B14.5AL, GluRIIB, Ork1, ATPsynbeta, Or30a, UQCR-14L, ND-51L1, Or24a, CG43346, ND-42, TrpA1, ATPsyndelta, ATPsynC, Nmdar2,
nAChRbeta1, EMRE, nAChRalpha6, ND-B14, NdufV3, Hk, Or45b, CG42638, Cyt-c1L, ND-13A, CG5421, COX7A, Vha16-5, CG4704, Vha100-1, VhaM9.7-b, ND-20, trpl, MICU3, ND-B18, ATPsynCF6, UQCR-11, VhaPPA1-1, Or98b, Vha16-3,
Ca-Ma2d, ATPsynG, Dpp10, CngB, Shal, ATPsynF, mt:ATPase8, VhaM9.7-a, RFeSP, GluRIIC, mt:Cyt-b, Or63a, GluRIID, Vha16-1, ND-PDSW, CngA, RNASEK, Orai, NtR, ND-18, ND-24L, ATPsyngamma, ppk, COX5A, Pkd2,
COX4L, CG11703, Cngl, trp, Vha36-2, ort, ppk30, COX7AL, wtrw, UQCR-6.4L, ND-49, Or85d, levy, Vha68-1, Trpm, Shawl, unc80, ND-13B, CG33310, mt:ND1, sei, Vha14-1, ND-39, VhaPPA1-2, Neto,
ND-19, pyx, CG11069, Or13a, ND-B8, mt:CoI, blw, mt:CoIII, mt:ND4, Or19b, ND-B14.7, CG16868, ND-23, CG9592, Or67b, COX4, ND-ASHI, Mdr49, CG17300, Mpc1, CG14671, mt:CoII, Elk, Vha100-4, ND-49L
